# N-acetylneuraminate catabolic process

Organism: Rattus norvegicus
Source: Gene Ontology annotations
Aspect: biological process
Evidence codes: IBA biological aspect of ancestor; IEA electronic annotation; ISO sequence orthology; ISS sequence or structural similarity

The chemical reactions and pathways resulting in the breakdown of N-acetylneuraminate, the anion of 5-(acetylamino)-3,5-dideoxy-D-glycero-D-galacto-non-3-ulosonic acid.

Genes annotated directly (5):
- Amdhd2 (amidohydrolase domain containing 2): involved in, IEA
- Gnpda2 (glucosamine-6-phosphate deaminase 2): involved in, IBA
- Nagk (N-acetylglucosamine kinase): involved in, IEA
- Npl (N-acetylneuraminate pyruvate lyase): involved in, ISS; IBA; IEA; ISO
- Renbp (renin binding protein): involved in, IEA

Identifier: GO:0019262
Synonyms: N-acetylneuraminate breakdown; N-acetylneuraminate catabolism; N-acetylneuraminate degradation
Parent terms: is a N-acetylneuraminate metabolic process; is a amino sugar catabolic process; is a carboxylic acid catabolic process
